Organism: Homo sapiens
Source: miEAA, miRTarBase mature

microRNAs (138):
- hsa-miR-1234-3p
- hsa-miR-1278
- hsa-miR-1297
- hsa-miR-1304-3p
- hsa-miR-1306-5p
- hsa-miR-1468-3p
- hsa-miR-150-5p
- hsa-miR-1827
- hsa-miR-186-3p
- hsa-miR-188-5p
- hsa-miR-1915-3p
- hsa-miR-197-3p
- hsa-miR-204-5p
- hsa-miR-211-5p
- hsa-miR-2392
- hsa-miR-26a-5p
- hsa-miR-26b-5p
- hsa-miR-302a-3p
- hsa-miR-302b-3p
- hsa-miR-302c-3p
- hsa-miR-302d-3p
- hsa-miR-302e
- hsa-miR-3074-5p
- hsa-miR-31-5p
- hsa-miR-3145-5p
- hsa-miR-3147
- hsa-miR-323b-3p
- hsa-miR-329-3p
- hsa-miR-34a-3p
- hsa-miR-3613-3p
- hsa-miR-3617-3p
- hsa-miR-362-3p
- hsa-miR-3622a-3p
- hsa-miR-3622b-3p
- hsa-miR-3660
- hsa-miR-3691-3p
- hsa-miR-372-3p
- hsa-miR-373-3p
- hsa-miR-383-3p
- hsa-miR-383-5p
- hsa-miR-3929
- hsa-miR-3938
- hsa-miR-3941
- hsa-miR-3942-3p
- hsa-miR-411-5p
- hsa-miR-425-3p
- hsa-miR-4257
- hsa-miR-4293
- hsa-miR-4310
- hsa-miR-4425
- hsa-miR-4433a-3p
- hsa-miR-4465
- hsa-miR-4478
- hsa-miR-450b-3p
- hsa-miR-4524a-3p
- hsa-miR-4524b-3p
- hsa-miR-4526
- hsa-miR-4649-3p
- hsa-miR-4684-5p
- hsa-miR-4707-3p
- hsa-miR-4716-5p
- hsa-miR-4722-5p
- hsa-miR-4726-3p
- hsa-miR-4738-3p
- hsa-miR-4755-5p
- hsa-miR-4768-3p
- hsa-miR-4768-5p
- hsa-miR-4772-3p
- hsa-miR-4772-5p
- hsa-miR-4780
- hsa-miR-4786-5p
- hsa-miR-485-5p
- hsa-miR-5006-3p
- hsa-miR-5089-5p
- hsa-miR-520a-3p
- hsa-miR-520b-3p
- hsa-miR-520c-3p
- hsa-miR-520d-3p
- hsa-miR-520e-3p
- hsa-miR-520f-3p
- hsa-miR-520g-3p
- hsa-miR-520h
- hsa-miR-544b
- hsa-miR-548ae-3p
- hsa-miR-548ah-3p
- hsa-miR-548aj-3p
- hsa-miR-548am-3p
- hsa-miR-548aq-3p
- hsa-miR-548j-3p
- hsa-miR-548p
- hsa-miR-548x-3p
- hsa-miR-5695
- hsa-miR-603
- hsa-miR-619-5p
- hsa-miR-623
- hsa-miR-636
- hsa-miR-6501-3p
- hsa-miR-6504-3p
- hsa-miR-6513-3p
- hsa-miR-6513-5p
- hsa-miR-665
- hsa-miR-6728-5p
- hsa-miR-6736-3p
- hsa-miR-6746-5p
- hsa-miR-6764-5p
- hsa-miR-6765-3p
- hsa-miR-6771-5p
- hsa-miR-6778-3p
- hsa-miR-6780b-3p
- hsa-miR-6787-3p
- hsa-miR-6808-5p
- hsa-miR-6809-3p
- hsa-miR-6817-3p
- hsa-miR-6823-5p
- hsa-miR-6832-3p
- hsa-miR-6832-5p
- hsa-miR-6833-3p
- hsa-miR-6840-3p
- hsa-miR-6847-5p
- hsa-miR-6849-3p
- hsa-miR-6866-3p
- hsa-miR-6873-3p
- hsa-miR-6884-5p
- hsa-miR-6890-3p
- hsa-miR-6893-5p
- hsa-miR-7107-5p
- hsa-miR-7110-3p
- hsa-miR-7152-5p
- hsa-miR-7154-5p
- hsa-miR-7157-5p
- hsa-miR-7160-5p
- hsa-miR-7162-3p
- hsa-miR-769-3p
- hsa-miR-7977
- hsa-miR-8060
- hsa-miR-8062
- hsa-miR-8485
- hsa-miR-940

microRNA set: MICA
